# TGIF2LX (TGFB induced factor homeobox 2 like X-linked)

Organism: Homo sapiens
Source: ChEA3 tissue library, hematopoietic
Content: genes co-expressed with the factor in samples of this tissue

Co-expressed genes (300):
RPL23AP24 NMU H2AC1 RP11-702C7.1 UQCRH HBE1 VCX SNAI1P1 H2BC1 RP11-655G22.2 OR7E39P CTD-2134P3.2 RP11-32D4.1 HBZ VCY VCY1B VENTXP7 H2BP2 CT47A1 CTD-2269E23.2 DSCR4 CH17-232I21.1 PAGE1 SMPX RP11-408A13.2
VENTXP3 AC006538.4 XAGE3 RP11-81B23.1 CSAG1 RP11-561C5.4 OR2AT4 TGIF2LY PES1P1 PMPCAP1 RHOXF2 ERVW-2 MAGEA9 GAGE12J CTAG1A RP11-466P24.5 SSX1 RP11-104C4.4 LINC01556 CPED1 ANKRD30BP3 PAGE5 OR51Q1 KRT12 MTNR1A
H3C13 GAGE1 MAGEB2 TNNI3 MICG ATP5MF CYCS RP11-626A5.2 RP5-1014O16.10 IMPDH1P4 RP11-476I15.6 ATP5PF MAGEC1 VCX3A BSNDP1 CT55 SSBP1 HMGN1P16 PPDPFL TMEM247 HSPE1 H2AC11 SPRR2C RP11-344N17.3 MED15P4
RP11-344N17.11 RP4-613B23.5 RP11-215A19.2 LUZP4 FMR1NB NAA11 RAP2CP1 RP11-554D14.2 MAGEA1 KLK1 KB-1183D5.16 RP11-347H15.5 H2BC15 FAM178B MAGEA6 MAGEB1 RP11-419C19.1 ESX1 RP11-401G5.1 DSCR8 H4C2 PHF2P2 ATP5MK MAGEB6B IGHVII-46-1
CH17-132F21.4 RANBP1 RP11-44N21.2 CBX3P6 H2AC17 H2BC4 SLC25A24P1 DCAF4L2 WBP1LP10 POLR2CP1 AC104389.1 SENP3-EIF4A1 SLC6A19 GBX2 VENTXP5 RP11-178C3.8 BCL2L12 RP11-1281K21.1 SNCG CT83 NDUFS5 CD164L2 CSAG3 MTCO2P3 AC012512.1
RP11-408E5.6 KRT10 H3-7 DNM1P24 HMGB3P21 RP1-192P9.1 PRM2 AC104389.2 AC132479.4 MEIOB XAGE1B BOLA3 BRINP3 CST9LP2 HBBP1 RP11-555H23.1 GTSF1 CU104787.1 MAGEA2B TENT5D DEFB106B AC092642.1 RP11-555K2.1 KRTAP4-16 TDH
RP11-686N4.1 H2BC7 OR52D1 RP11-23B5.2 H2BP1 ZNF595 KCNK1 CTAG1B OR8G3 H2AC19 MAGEB16 BUD31 H1-2 HBG1 SYT14P1 KRTAP19-4 STEAP1B CCDC116 CYP1D1P FOXD3 MICOS10 H3C2 CTD-3222D19.2 CCL26 UQCRHP4
OR4G1P RP11-622O11.5 OR10D3 NDUFS6 PFDN6 MID1 CH17-38B12.4 MTND1P12 CATSPERZ CXorf51B H3C15 H3C14 AC097499.2 OR8A3P MAGEA3 RPL23AP21 UBE2L3 PDIA2 RP11-266I3.8 RFPL4B ATP5PD OR13K1P CR1L H4C15 OR2W2P
RP11-552J9.13 RP11-564D11.3 XAGE1A RAD21L1 RP11-147B8.3 CFAP95 RBMY1F OR4G11P AP000705.6 CYP4F27P NXF2 ERICH2 KRTAP9-4 SEPTIN14P24 ZNF280A NDUFA1 GAL RP11-758B24.1 C11orf98P1 RP11-736N17.9 ZDHHC19 SNRPG ATP4A HEPH RP5-1046G13.2
GALNT5 NDUFC2-KCTD14 SPRR2F RP11-322N21.2 RP11-107P7.1 RP4-775C13.2 TUBB2BP1 MRPS33P4 RP11-555K2.2 RP11-366N18.2 AC074033.1 DUX4L7 KRTAP19-6 RP11-488I4.2 CH17-184J24.3 CH17-184J24.4 CH17-220P3.1 CH17-220P3.2 CH17-220P3.3 RP11-404J24.1 CTD-2151A2.3 SERPINA13P HAPLN2 RP11-603B13.1 RHEB
RP11-121C1.1 TOMM22P3 RP11-160K17.1 FXYD1 MAGEA2 IGHD2OR15-2A IGHD2OR15-2B RP5-1021I20.7 RP11-536C10.21 RP1-197O17.3 AL591704.9 PRAMEF28P Z83313.1 SDF2L1 RP11-484M3.5 USP24P1 RP4-667H12.4 TSPY18P TSPY19P AC006335.10 RP11-365P13.6 RP11-373F14.2 RP11-507A3.1 AC087499.8 CH17-184J24.5
CYP3A137P CT47A6 KSR1P1 RP11-483E23.12 RP11-536P16.11 AC087651.1 IGHVII-62-1 AC005042.1 AC006499.9 AC007322.5 AC008622.1 AC008641.1 AC011380.1 AC012363.1 AC016734.1 AC018902.1 AC022210.1 AC026449.1 AC055866.1 AC069499.1 AC073130.2 AC091304.1 AC098784.1 AC104581.1 AC105009.1
